BHLHE40 (basic helix-loop-helix family member e40) (part 1 of 4)
Homo sapiens, TFLink, small- and large-scale evidence

Targets (13316):
A1BG, AAAS, AACS, AADAT, AAGAB, AAMDC, AAMP, AANAT, AAR2, AARD, AARS1, AARS2, AARSD1, AASDH, AASDHPPT, AASS, AATF, ABAT, ABCA1, ABCA13, ABCA2, ABCA3, ABCA4, ABCA5, ABCA6,
ABCA7, ABCB10, ABCB4, ABCB6, ABCB8, ABCB9, ABCC1, ABCC10, ABCC11, ABCC12, ABCC2, ABCC3, ABCC4, ABCC5, ABCC8, ABCD1, ABCD2, ABCD3, ABCD4, ABCE1, ABCF1, ABCF2, ABCF3, ABCG1, ABCG4,
ABHD10, ABHD11, ABHD12, ABHD13, ABHD14A, ABHD14A-ACY1, ABHD14B, ABHD15, ABHD16A, ABHD17A, ABHD17B, ABHD18, ABHD2, ABHD3, ABHD4, ABHD5, ABHD6, ABHD8, ABI1, ABI2, ABITRAM, ABL1, ABL2, ABLIM1, ABLIM2,
ABLIM3, ABR, ABRACL, ABRAXAS1, ABRAXAS2, ABT1, ABTB1, ABTB2, ACAA1, ACAA2, ACACA, ACACB, ACAD10, ACAD8, ACAD9, ACADM, ACADS, ACADSB, ACADVL, ACAP1, ACAP2, ACAP3, ACAT1, ACBD3, ACBD4,
ACBD5, ACBD6, ACCS, ACD, ACE, ACER2, ACER3, ACHE, ACIN1, ACKR1, ACKR2, ACKR3, ACLY, ACO1, ACO2, ACOT11, ACOT13, ACOT2, ACOT6, ACOT7, ACOT8, ACOT9, ACOX1, ACOX2, ACOX3,
ACOXL, ACP1, ACP2, ACP5, ACP6, ACP7, ACRBP, ACSF2, ACSF3, ACSL1, ACSL3, ACSL4, ACSL6, ACSM4, ACSS1, ACSS2, ACTA2, ACTB, ACTG1, ACTL6A, ACTL6B, ACTL8, ACTMAP, ACTN1, ACTN2,
ACTN3, ACTN4, ACTR10, ACTR1B, ACTR2, ACTR3, ACTR3B, ACTR3C, ACTR5, ACTR6, ACTR8, ACVR1, ACVR1B, ACVR2A, ACVR2B, ACVRL1, ACY1, ACYP1, ACYP2, ADAM10, ADAM11, ADAM12, ADAM15, ADAM17, ADAM18,
ADAM19, ADAM22, ADAM23, ADAM28, ADAM32, ADAM33, ADAM7, ADAM8, ADAM9, ADAMDEC1, ADAMTS1, ADAMTS10, ADAMTS13, ADAMTS14, ADAMTS16, ADAMTS18, ADAMTS3, ADAMTS5, ADAMTS6, ADAMTS9, ADAMTSL2, ADAMTSL4, ADAMTSL5, ADAP1, ADAP2,
ADAR, ADARB1, ADARB2, ADAT1, ADAT2, ADAT3, ADCK1, ADCK2, ADCK5, ADCY3, ADCY4, ADCY7, ADCY9, ADCYAP1, ADD1, ADD2, ADD3, ADGB, ADGRA2, ADGRA3, ADGRB1, ADGRB2, ADGRB3, ADGRD1, ADGRE2,
ADGRE3, ADGRE5, ADGRF3, ADGRG1, ADGRG3, ADGRG6, ADGRG7, ADGRL1, ADGRV1, ADH5, ADHFE1, ADI1, ADIPOR1, ADIPOR2, ADIRF, ADISSP, ADK, ADM, ADM2, ADNP, ADNP2, ADO, ADORA2A, ADORA3, ADPGK,
ADPRH, ADPRHL1, ADPRM, ADPRS, ADRA1D, ADRA2A, ADRA2B, ADRA2C, ADRB1, ADRM1, ADSL, ADSS1, ADSS2, ADTRP, AEBP1, AEBP2, AEN, AFAP1, AFAP1L2, AFDN, AFF1, AFF3, AFF4, AFG1L, AFG2A,
AFG2B, AFG3L2, AFMID, AFTPH, AGA, AGAP1, AGAP2, AGAP3, AGAP4, AGBL2, AGBL3, AGBL4, AGBL5, AGFG1, AGFG2, AGGF1, AGK, AGL, AGMAT, AGO1, AGO2, AGO3, AGO4, AGPAT1, AGPAT2,
AGPAT3, AGPAT4, AGPAT5, AGPS, AGRN, AGT, AGTPBP1, AGTRAP, AGXT, AGXT2, AHCTF1, AHCY, AHCYL1, AHCYL2, AHDC1, AHI1, AHNAK, AHNAK2, AHR, AHRR, AHSA1, AHSA2P, AHSG, AIDA, AIF1,
AIF1L, AIFM1, AIFM2, AIFM3, AIG1, AIMP1, AIMP2, AIP, AIPL1, AIRIM, AJM1, AJUBA, AK1, AK2, AK4, AK5, AK6, AK7, AK9, AKAP1, AKAP10, AKAP11, AKAP12, AKAP13, AKAP14,
AKAP17A, AKAP19, AKAP3, AKAP5, AKAP6, AKAP7, AKAP8, AKAP8L, AKAP9, AKIP1, AKIRIN1, AKIRIN2, AKNA, AKNAD1, AKR1A1, AKR1B1, AKR1B15, AKR1D1, AKR1E2, AKR7A2, AKT1, AKT1S1, AKT2, AKT3, AKTIP,
ALAD, ALAS1, ALCAM, ALDH16A1, ALDH1A2, ALDH1A3, ALDH1B1, ALDH1L1, ALDH1L2, ALDH2, ALDH3A1, ALDH3A2, ALDH3B1, ALDH3B2, ALDH4A1, ALDH5A1, ALDH6A1, ALDH7A1, ALDH8A1, ALDOA, ALDOC, ALG1, ALG10, ALG10B, ALG11,
ALG12, ALG13, ALG14, ALG2, ALG3, ALG5, ALG6, ALG8, ALG9, ALKAL2, ALKBH1, ALKBH2, ALKBH3, ALKBH4, ALKBH5, ALKBH6, ALKBH7, ALKBH8, ALLC, ALMS1, ALOX5, ALOX5AP, ALOXE3, ALPK1, ALPK2,
ALPL, ALS2, ALS2CL, ALYREF, AMACR, AMBRA1, AMD1, AMDHD1, AMDHD2, AMER1, AMFR, AMHR2, AMIGO1, AMIGO2, AMMECR1, AMMECR1L, AMN, AMN1, AMOTL2, AMPD2, AMPD3, AMT, AMZ1, AMZ2, ANAPC10,
ANAPC11, ANAPC13, ANAPC15, ANAPC16, ANAPC2, ANAPC4, ANAPC5, ANAPC7, ANG, ANGEL1, ANGEL2, ANGPT1, ANGPTL2, ANGPTL4, ANGPTL6, ANGPTL8, ANK1, ANK2, ANK3, ANKAR, ANKDD1A, ANKEF1, ANKH, ANKHD1, ANKHD1-EIF4EBP3,
ANKIB1, ANKLE2, ANKMY1, ANKMY2, ANKRA2, ANKRD1, ANKRD10, ANKRD11, ANKRD12, ANKRD13A, ANKRD13B, ANKRD13C, ANKRD13C-DT, ANKRD13D, ANKRD16, ANKRD17, ANKRD18A, ANKRD2, ANKRD20A3P, ANKRD20A4P, ANKRD23, ANKRD24, ANKRD26, ANKRD27, ANKRD28,
ANKRD29, ANKRD30BL, ANKRD31, ANKRD33, ANKRD33B, ANKRD34A, ANKRD36, ANKRD36B, ANKRD37, ANKRD39, ANKRD40, ANKRD42, ANKRD44, ANKRD45, ANKRD46, ANKRD49, ANKRD50, ANKRD52, ANKRD53, ANKRD54, ANKRD6, ANKRD62, ANKRD63, ANKRD7, ANKRD9,
ANKS1A, ANKS1B, ANKS3, ANKS6, ANKUB1, ANKZF1, ANLN, ANO1, ANO10, ANO2, ANO3, ANO5, ANO6, ANO7, ANO8, ANO9, ANP32A, ANP32B, ANP32E, ANPEP, ANTKMT, ANTXR2, ANTXRL, ANXA11, ANXA2,
ANXA2R, ANXA3, ANXA4, ANXA5, ANXA6, ANXA7, ANXA9, AOC1, AOPEP, AOX1, AP1AR, AP1B1, AP1G1, AP1G2, AP1M1, AP1S1, AP1S2, AP1S3, AP2A1, AP2A2, AP2B1, AP2M1, AP2S1, AP3B1, AP3B2,
AP3D1, AP3M1, AP3M2, AP3S1, AP3S2, AP4B1, AP4E1, AP4M1, AP5B1, AP5M1, AP5S1, AP5Z1, APAF1, APBA1, APBA2, APBA3, APBB1, APBB1IP, APBB2, APBB3, APC, APC2, APEH, APEX1, APEX2,
APH1A, APH1B, API5, APIP, APLF, APLP1, APLP2, APMAP, APOA2, APOA5, APOB, APOBEC3A, APOBEC3B, APOBEC3C, APOBEC3D, APOBEC3G, APOBEC3H, APOBR, APOC1, APOC2, APOC3, APOE, APOL1, APOL2, APOL3,
APOL6, APOLD1, APOM, APOO, APOOL, APP, APPBP2, APPL1, APPL2, APRT, APTX, AQP1, AQP10, AQP11, AQP3, AQP5, AQP6, AQP7, AQP8, AQR, ARAF, ARAP1, ARAP2, ARAP3, ARB2A,
ARC, ARCN1, AREG, AREL1, ARF1, ARF3, ARF4, ARF5, ARF6, ARFGAP1, ARFGAP2, ARFGAP3, ARFGEF1, ARFGEF2, ARFGEF3, ARFIP1, ARFIP2, ARFRP1, ARG2, ARGLU1, ARHGAP1, ARHGAP10, ARHGAP12, ARHGAP17, ARHGAP18,
ARHGAP19, ARHGAP20, ARHGAP21, ARHGAP22, ARHGAP23, ARHGAP24, ARHGAP25, ARHGAP26, ARHGAP27, ARHGAP28, ARHGAP29, ARHGAP30, ARHGAP31, ARHGAP32, ARHGAP33, ARHGAP36, ARHGAP4, ARHGAP40, ARHGAP42, ARHGAP44, ARHGAP45, ARHGAP5, ARHGAP6, ARHGAP9, ARHGDIA,
ARHGDIB, ARHGDIG, ARHGEF1, ARHGEF10, ARHGEF10L, ARHGEF11, ARHGEF12, ARHGEF16, ARHGEF17, ARHGEF18, ARHGEF19, ARHGEF2, ARHGEF25, ARHGEF28, ARHGEF3, ARHGEF33, ARHGEF37, ARHGEF4, ARHGEF7, ARHGEF9, ARID1A, ARID1B, ARID2, ARID3A, ARID3B,
ARID3C, ARID4A, ARID4B, ARID5A, ARID5B, ARIH1, ARIH2, ARIH2OS, ARK2C, ARL1, ARL10, ARL11, ARL13B, ARL14EP, ARL14EPL, ARL15, ARL16, ARL2, ARL2-SNX15, ARL2BP, ARL3, ARL4A, ARL4C, ARL4D, ARL5A,
ARL5B, ARL6, ARL6IP1, ARL6IP4, ARL6IP5, ARL6IP6, ARL8A, ARL8B, ARLN, ARMC1, ARMC10, ARMC12, ARMC5, ARMC6, ARMC7, ARMC8, ARMC9, ARMCX1, ARMCX2, ARMCX3, ARMCX4, ARMCX5, ARMCX6, ARMH1, ARMH3,
ARMH4, ARNT, ARNT2, ARPC1A, ARPC1B, ARPC2, ARPC3, ARPC4, ARPC4-TTLL3, ARPC5, ARPC5L, ARPIN, ARPIN-AP3S2, ARPP19, ARRB1, ARRB2, ARRDC1, ARRDC2, ARRDC3, ARRDC4, ARRDC5, ARSA, ARSB, ARSD, ARSF,
ARSG, ARSK, ART1, ART4, ART5, ARV1, ARVCF, ARX, ASAH1, ASAP1, ASAP2, ASAP3, ASB1, ASB10, ASB13, ASB16, ASB18, ASB2, ASB3, ASB4, ASB5, ASB6, ASB7, ASB8, ASB9,
ASCC1, ASCC2, ASCC3, ASCL1, ASDURF, ASF1A, ASF1B, ASGR1, ASH1L, ASH2L, ASIC1, ASIC3, ASIC4, ASL, ASMTL, ASNS, ASNSD1, ASPDH, ASPH, ASPHD1, ASPHD2, ASPM, ASPRV1, ASPSCR1, ASRGL1,
ASS1, ASTE1, ASTL, ASTN2, ASXL1, ASXL2, ASXL3, ATAD1, ATAD2, ATAD2B, ATAD3A, ATAD3B, ATAD5, ATAT1, ATE1, ATF1, ATF2, ATF3, ATF4, ATF5, ATF6, ATF6B, ATF7, ATF7-NPFF, ATF7IP,
ATF7IP2, ATG10, ATG101, ATG12, ATG13, ATG14, ATG16L1, ATG16L2, ATG2A, ATG3, ATG4B, ATG4C, ATG4D, ATG5, ATG7, ATG9A, ATG9B, ATIC, ATL1, ATL2, ATL3, ATM, ATMIN, ATN1, ATOH1,
ATOH8, ATOSA, ATOSB, ATOX1, ATP10D, ATP11A, ATP11B, ATP12A, ATP13A1, ATP13A2, ATP13A3, ATP13A4, ATP1A1, ATP1A3, ATP1B1, ATP1B3, ATP23, ATP2A2, ATP2A3, ATP2B1, ATP2B2, ATP2B4, ATP2C1, ATP2C2, ATP4A,
ATP5F1A, ATP5F1B, ATP5F1C, ATP5F1D, ATP5F1E, ATP5IF1, ATP5MC1, ATP5MC2, ATP5MC3, ATP5ME, ATP5MF, ATP5MF-PTCD1, ATP5MG, ATP5MGL, ATP5MJ, ATP5MK, ATP5PB, ATP5PD, ATP5PF, ATP5PO, ATP6AP1, ATP6AP1L, ATP6AP2, ATP6V0A1, ATP6V0A2,
ATP6V0A4, ATP6V0B, ATP6V0C, ATP6V0D1, ATP6V0E1, ATP6V0E2, ATP6V1A, ATP6V1B2, ATP6V1C1, ATP6V1D, ATP6V1E1, ATP6V1E2, ATP6V1F, ATP6V1G1, ATP6V1G2, ATP6V1G2-DDX39B, ATP6V1H, ATP7A, ATP7B, ATP8A1, ATP8A2, ATP8B2, ATP8B3, ATP8B4, ATP9A,
ATP9B, ATPAF1, ATPAF2, ATPSCKMT, ATR, ATRAID, ATRIP, ATRN, ATRNL1, ATRX, ATXN1, ATXN10, ATXN1L, ATXN2, ATXN2L, ATXN3, ATXN7, ATXN7L1, ATXN7L2, ATXN7L3, ATXN7L3B, AUH, AUNIP, AUP1, AURKA,
AURKAIP1, AURKB, AURKC, AUTS2, AVEN, AVIL, AVL9, AVPI1, AVPR2, AXDND1, AXIN1, AXIN2, AXL, AZGP1, AZI2, AZIN1, AZU1, B2M, B3GALNT1, B3GALNT2, B3GALT4, B3GALT6, B3GAT2, B3GAT3, B3GLCT,
B3GNT2, B3GNT3, B3GNT4, B3GNT7, B3GNT9, B4GALNT1, B4GALT1, B4GALT2, B4GALT3, B4GALT4, B4GALT5, B4GALT6, B4GALT7, B4GAT1, B9D1, B9D2, BAALC, BABAM1, BABAM2, BACE1, BACE2, BACH1, BACH2, BAD, BAG1,
BAG2, BAG3, BAG4, BAG5, BAG6, BAHCC1, BAHD1, BAIAP2, BAIAP2L1, BAIAP2L2, BAIAP3, BAK1, BAMBI, BANF1, BANP, BAP1, BAP18, BARD1, BARHL1, BASP1, BATF, BATF2, BATF3, BAX, BAZ1B,
BAZ2A, BAZ2B, BBC3, BBIP1, BBLN, BBOF1, BBS1, BBS10, BBS12, BBS2, BBS4, BBS7, BBS9, BBX, BCAM, BCAN, BCAP29, BCAP31, BCAR1, BCAR3, BCAS1, BCAS2, BCAS3, BCAS4, BCAT1,
BCAT2, BCCIP, BCDIN3D, BCKDHA, BCKDHB, BCKDK, BCL10, BCL11A, BCL11B, BCL2, BCL2A1, BCL2L1, BCL2L11, BCL2L12, BCL2L13, BCL2L2, BCL3, BCL6, BCL6B, BCL7A, BCL7B, BCL7C, BCL9, BCL9L, BCLAF1,
BCOR, BCORL1, BCR, BDH1, BDKRB1, BDNF, BDP1, BEAN1, BECN1, BEGAIN, BEND3, BEND6, BEND7, BEST1, BEST3, BET1, BET1L, BEX1, BEX2, BEX3, BEX4, BFAR, BFSP1, BFSP2, BHLHA15,
BHLHA9, BHLHE22, BHLHE23, BHLHE40, BHLHE41, BHMT2, BICC1, BICD1, BICD2, BICDL1, BICDL2, BICRA, BICRAL, BID, BIK, BIN1, BIN2, BIN3, BIRC2, BIRC3, BIRC5, BIRC6, BIRC7, BIVM, BIVM-ERCC5,
BKGD, BLCAP, BLK, BLM, BLMH, BLNK, BLOC1S1, BLOC1S2, BLOC1S3, BLOC1S4, BLOC1S5, BLOC1S5-TXNDC5, BLOC1S6, BLTP1, BLTP2, BLTP3A, BLTP3B, BLVRA, BLVRB, BLZF1, BMAL1, BMAL2, BMERB1, BMF, BMI1,
BMP1, BMP2, BMP2K, BMP4, BMP6, BMP8A, BMP8B, BMPR1A, BMPR2, BMS1, BNC1, BNC2, BNIP1, BNIP2, BNIP3, BNIP3L, BOC, BOD1, BOD1L1, BOD1L2, BOK, BOLA1, BOLA3, BOLL, BOP1,
BORA, BORCS5, BORCS6, BORCS7-ASMT, BORCS8, BPGM, BPHL, BPIFB2, BPNT1, BPNT2, BPTF, BRAF, BRAP, BRAT1, BRCA1, BRCA2, BRCC3, BRD1, BRD10, BRD2, BRD3, BRD3OS, BRD4, BRD7, BRD9,
BRF1, BRF2, BRI3, BRI3BP, BRICD5, BRIP1, BRIX1, BRK1, BRME1, BRMS1, BRMS1L, BROX, BRPF1, BRPF3, BRSK1, BRSK2, BRWD1, BRWD3, BSCL2, BSDC1, BSG, BSN, BSND, BST1, BST2,
BTAF1, BTBD1, BTBD10, BTBD16, BTBD19, BTBD2, BTBD3, BTBD6, BTBD7, BTBD8, BTBD9, BTD, BTF3, BTF3L4, BTG1, BTG2, BTG3, BTK, BTN2A1, BTN2A2, BTN3A1, BTN3A2, BTNL8, BTNL9, BTRC,
BUB1, BUB1B, BUB3, BUD13, BUD23, BUD31, BYSL, BZW1, BZW2, C10orf105, C10orf143, C10orf53, C10orf55, C10orf90, C11orf21, C11orf24, C11orf42, C11orf68, C11orf71, C11orf96, C11orf97, C11orf98, C12orf42, C12orf43, C12orf60,
C12orf76, C14orf119, C14orf132, C14orf180, C14orf93, C15orf40, C15orf61, C15orf62, C16orf46, C16orf54, C16orf86, C16orf95, C17orf100, C17orf58, C17orf67, C17orf75, C18orf21, C18orf32, C18orf54, C19orf12, C19orf25, C19orf33, C19orf38, C19orf44, C19orf47,
C19orf48P, C19orf53, C19orf67, C19orf73, C19orf81, C1D, C1GALT1, C1GALT1C1, C1GALT1C1L, C1orf105, C1orf141, C1orf159, C1orf174, C1orf21, C1orf210, C1orf216, C1orf232, C1orf35, C1orf50, C1orf52, C1orf53, C1orf54, C1orf56, C1orf74, C1QBP,
C1QC, C1QL3, C1QL4, C1QTNF1, C1QTNF2, C1QTNF6, C1QTNF9B, C1R, C1RL, C1S, C2, C20orf141, C20orf204, C20orf96, C21orf58, C21orf91, C22orf23, C22orf39, C22orf46P, C2CD2, C2CD2L, C2CD3, C2CD4A, C2CD5, C2orf15,
C2orf42, C2orf66, C2orf68, C2orf69, C2orf72, C2orf76, C2orf81, C2orf92, C3, C3orf18, C3orf38, C3orf62, C3orf70, C3orf80, C3orf85, C3orf86P, C4orf33, C4orf36, C4orf46, C4orf51, C5AR1, C5orf15, C5orf22, C5orf24, C5orf34,
C5orf46, C5orf47, C5orf52, C5orf58, C5orf63, C6orf120, C6orf132, C6orf47, C6orf52, C6orf62, C6orf89, C7orf25, C8G, C8orf33, C8orf44, C8orf58, C8orf74, C8orf76, C8orf82, C8orf88, C9, C9orf40, C9orf43, C9orf72, C9orf78,
C9orf85, CA1, CA11, CA12, CA13, CA14, CA2, CA5A, CA5B, CA7, CA8, CAAP1, CAB39, CAB39L, CABIN1, CABLES1, CABLES2, CABP1, CACFD1, CACHD1, CACNA1A, CACNA1C, CACNA1D, CACNA1E, CACNA1G,
CACNA1H, CACNA1I, CACNA1S, CACNA2D1, CACNA2D4, CACNB2, CACNB3, CACTIN, CACUL1, CACYBP, CAD, CADM1, CADM4, CADPS, CADPS2, CAGE1, CALB2, CALCB, CALCOCO1, CALCOCO2, CALD1, CALHM1, CALHM2, CALHM3, CALHM5,
CALHM6, CALM1, CALM2, CALM3, CALML4, CALR, CALR3, CALU, CAMK1, CAMK1D, CAMK2B, CAMK2D, CAMK2G, CAMK2N1, CAMK4, CAMKK1, CAMKMT, CAMKV, CAMLG, CAMP, CAMSAP1, CAMSAP2, CAMSAP3, CAMTA1, CAMTA2,
CAND1, CAND2, CANT1, CANX, CAP1, CAPG, CAPN1, CAPN10, CAPN11, CAPN12, CAPN14, CAPN15, CAPN2, CAPN5, CAPN7, CAPN8, CAPN9, CAPNS1, CAPRIN1, CAPRIN2, CAPS, CAPS2, CAPZA1, CAPZA2, CAPZB,
CARD10, CARD11, CARD19, CARF, CARHSP1, CARINH, CARM1, CARMIL1, CARMIL2, CARMIL3, CARNMT1, CARNS1, CARS1, CARS2, CASC3, CASK, CASKIN1, CASKIN2, CASP2, CASP3, CASP4, CASP7, CASP8, CASP9, CASR,
CASS4, CAST, CASTOR1, CASTOR2, CASTOR3P, CASZ1, CAT, CATIP, CATSPER1, CATSPER2, CATSPERD, CATSPERE, CATSPERG, CATSPERT, CAV1, CAVIN2, CAVIN3, CAVIN4, CBARP, CBFA2T2, CBFA2T3, CBFB, CBL, CBLC, CBLL1,
CBLN1, CBLN3, CBR1, CBR4, CBX1, CBX2, CBX3, CBX4, CBX5, CBX6, CBX7, CBX8, CBY1, CC2D1A, CC2D1B, CC2D2B, CCAR1, CCAR2, CCBE1, CCDC102A, CCDC102B, CCDC106, CCDC107, CCDC110, CCDC112,
CCDC116, CCDC117, CCDC12, CCDC120, CCDC121, CCDC122, CCDC124, CCDC125, CCDC126, CCDC127, CCDC13, CCDC134, CCDC136, CCDC137, CCDC138, CCDC142, CCDC144A, CCDC146, CCDC148, CCDC15, CCDC150, CCDC157, CCDC159, CCDC163, CCDC166,
CCDC167, CCDC169, CCDC171, CCDC174, CCDC175, CCDC18, CCDC181, CCDC183, CCDC184, CCDC186, CCDC187, CCDC190, CCDC191, CCDC194, CCDC197, CCDC22, CCDC24, CCDC25, CCDC27, CCDC28A, CCDC28A-AS1, CCDC28B, CCDC3, CCDC30, CCDC32,
CCDC34, CCDC38, CCDC39, CCDC40, CCDC43, CCDC47, CCDC50, CCDC51, CCDC57, CCDC59, CCDC6, CCDC61, CCDC66, CCDC68, CCDC69, CCDC7, CCDC71, CCDC71L, CCDC77, CCDC78, CCDC8, CCDC80, CCDC82, CCDC83, CCDC85A,
CCDC85B, CCDC85C, CCDC86, CCDC87, CCDC88A, CCDC88B, CCDC88C, CCDC9, CCDC90B, CCDC91, CCDC92, CCDC93, CCDC97, CCDC9B, CCER1, CCER2, CCHCR1, CCK, CCKBR, CCL14, CCL15, CCL15-CCL14, CCL16, CCL20, CCL22,
CCL25, CCL26, CCL28, CCL3, CCL3L1, CCL4, CCL5, CCM2, CCN1, CCN2, CCN3, CCN5, CCNA1, CCNA2, CCNB1, CCNB1IP1, CCNB2, CCNB3, CCNC, CCND1, CCND2, CCND3, CCNDBP1, CCNE1, CCNE2,
CCNF, CCNG1, CCNG2, CCNH, CCNI, CCNI2, CCNJ, CCNJL, CCNK, CCNL1, CCNL2, CCNO, CCNP, CCNQ, CCNT1, CCNT2, CCNY, CCNYL1, CCP110, CCPG1, CCR1, CCR10, CCR5, CCR7, CCR8,
CCRL2, CCS, CCSAP, CCSER2, CCT2, CCT3, CCT4, CCT5, CCT6A, CCT6B, CCT7, CCT8, CCZ1, CCZ1B, CD101, CD109, CD151, CD164, CD19, CD200R1, CD22, CD226, CD24, CD244, CD247,
CD248, CD27, CD274, CD28, CD2AP, CD2BP2, CD300A, CD300LG, CD302, CD320, CD37, CD38, CD3D, CD3G, CD40, CD40LG, CD44, CD46, CD47, CD48, CD53, CD55, CD58, CD59, CD6,
CD63, CD68, CD69, CD7, CD70, CD72, CD74, CD79A, CD79B, CD80, CD81, CD82, CD83, CD8A, CD93, CD99, CD99L2, CDADC1, CDAN1, CDC123, CDC14A, CDC14B, CDC16, CDC20B, CDC23,
CDC25A, CDC25B, CDC25C, CDC26, CDC27, CDC34, CDC37, CDC37L1, CDC40, CDC42, CDC42BPA, CDC42BPB, CDC42BPG, CDC42EP1, CDC42EP2, CDC42EP3, CDC42EP4, CDC42EP5, CDC42SE1, CDC42SE2, CDC45, CDC50A, CDC5L, CDC6, CDC7,
CDC73, CDCA2, CDCA3, CDCA4, CDCA5, CDCA7, CDCA7L, CDCA8, CDH11, CDH15, CDH16, CDH17, CDH2, CDH23, CDH24, CDHR1, CDHR2, CDHR3, CDIN1, CDIP1, CDIPT, CDK10, CDK11A, CDK11B, CDK12,
CDK13, CDK14, CDK16, CDK17, CDK18, CDK19, CDK2, CDK20, CDK2AP2, CDK3, CDK4, CDK5, CDK5R1, CDK5RAP1, CDK5RAP2, CDK5RAP3, CDK6, CDK7, CDK8, CDK9, CDKAL1, CDKL1, CDKL2, CDKL3, CDKL5,
CDKN1A, CDKN1B, CDKN1C, CDKN2A, CDKN2AIP, CDKN2B, CDKN2C, CDKN2D, CDKN3, CDNF, CDO1, CDON, CDPF1, CDR2, CDR2L, CDS1, CDS2, CDT1, CDV3, CDYL, CEACAM1, CEACAM19, CEACAM5, CEACAM7, CEBPA,
CEBPB, CEBPE, CEBPG, CEBPZ, CEBPZOS, CECR2, CELF1, CELF2, CELF3, CELF4, CELF6, CELSR1, CELSR2, CELSR3, CEMIP, CEMP1, CENATAC, CENPA, CENPB, CENPBD1P, CENPC, CENPE, CENPF, CENPH, CENPI,
CENPK, CENPL, CENPM, CENPN, CENPO, CENPP, CENPQ, CENPS, CENPS-CORT, CENPT, CENPU, CENPV, CENPW, CENPX, CEP104, CEP112, CEP120, CEP126, CEP128, CEP131, CEP135, CEP152, CEP162, CEP164, CEP170,
CEP170B, CEP19, CEP192, CEP20, CEP250, CEP290, CEP295, CEP350, CEP43, CEP44, CEP55, CEP57, CEP57L1, CEP63, CEP68, CEP70, CEP72, CEP76, CEP78, CEP83, CEP85, CEP85L, CEP89, CEP95, CEP97,
CEPT1, CERCAM, CERK, CERS1, CERS2, CERS4, CERS5, CERS6, CERT1, CES1, CES2, CES3, CES4A, CETN2, CETN3, CFAP100, CFAP119, CFAP144, CFAP184, CFAP20, CFAP206, CFAP20DC, CFAP210, CFAP221, CFAP251,
CFAP263, CFAP276, CFAP298, CFAP298-TCP10L, CFAP36, CFAP410, CFAP418, CFAP43, CFAP45, CFAP52, CFAP53, CFAP54, CFAP57, CFAP58, CFAP61, CFAP65, CFAP68, CFAP69, CFAP70, CFAP74, CFAP77, CFAP90, CFAP92, CFAP96, CFAP97,
CFAP97D1, CFAP99, CFB, CFDP1, CFL1, CFL2, CFLAR, CFP, CFTR, CGAS, CGB1, CGB2, CGB7, CGGBP1, CGN, CGREF1, CGRRF1, CHAC1, CHAC2, CHAF1A, CHAF1B, CHAMP1, CHCHD1, CHCHD10, CHCHD2,
CHCHD3, CHCHD4, CHCHD5, CHCHD6, CHCHD7, CHCT1, CHD1, CHD1L, CHD2, CHD4, CHD6, CHD7, CHD8, CHD9, CHDH, CHEK1, CHEK2, CHERP, CHFR, CHGB, CHI3L2, CHIC1, CHIC2, CHID1, CHIT1,
CHKA, CHKB, CHKB-CPT1B, CHLSN, CHM, CHML, CHMP1A, CHMP1B, CHMP2A, CHMP2B, CHMP3, CHMP4A, CHMP4B, CHMP4C, CHMP5, CHMP6, CHMP7, CHN2, CHP1, CHP2, CHPF, CHPF2, CHPT1, CHRAC1, CHRD,
CHRDL1, CHRM1, CHRM2, CHRM4, CHRNA1, CHRNA2, CHRNA3, CHRNA4, CHRNA5, CHRNB2, CHRNB4, CHRND, CHRNE, CHST1, CHST10, CHST11, CHST12, CHST13, CHST15, CHST3, CHST7, CHSY1, CHTF18, CHTF8, CHTOP,
CIAO1, CIAO2A, CIAO2B, CIAO3, CIAPIN1, CIART, CIB1, CIB2, CIBAR1, CIC, CIDEB, CIDEC, CIITA, CILK1, CILP, CILP2, CIMAP1B, CIMAP1C, CIMAP3, CIMIP2C, CIMIP5, CINP, CIP2A, CIPC, CIRBP,
CIRSR, CISD1, CISD2, CISD3, CISH, CIT, CITED1, CITED2, CITED4, CIZ1, CKAP2, CKAP2L, CKAP4, CKAP5, CKB, CKLF, CKLF-CMTM1, CKS1B, CKS2, CLASP1, CLASP2, CLASRP, CLBA1, CLCC1, CLCF1,
CLCN2, CLCN3, CLCN4, CLCN5, CLCN6, CLCN7, CLCNKA, CLCNKB, CLDN1, CLDN12, CLDN14, CLDN15, CLDN16, CLDN18, CLDN19, CLDN22, CLDN23, CLDN3, CLDN34, CLDN4, CLDN6, CLDN7, CLDND2, CLEC10A, CLEC16A,
CLEC17A, CLEC2B, CLEC2D, CLEC3B, CLEC5A, CLEC7A, CLECL1, CLGN, CLHC1, CLIC1, CLIC2, CLIC4, CLIC5, CLINT1, CLIP1, CLIP2, CLIP4, CLK1, CLK2, CLK3, CLK4, CLMB, CLMP, CLN3, CLN5,
CLN6, CLN8, CLNS1A, CLOCK, CLP1, CLPB, CLPP, CLPS, CLPSL2, CLPTM1, CLPTM1L, CLPX, CLSPN, CLSTN1, CLTA, CLTB, CLTC, CLTCL1, CLU, CLUH, CLUL1, CLVS2, CLXN, CLYBL, CMA1,
CMBL, CMC1, CMC2, CMC4, CMIP, CMKLR1, CMPK1, CMSS1, CMTM2, CMTM3, CMTM4, CMTM7, CMTM8, CMTR1, CMTR2, CNBD2, CNBP, CNDP2, CNEP1R1, CNGA4, CNIH1, CNIH2, CNIH3, CNIH4, CNKSR2,
CNKSR3, CNN1, CNN2, CNN3, CNNM2, CNNM3, CNNM4, CNOT1, CNOT10, CNOT11, CNOT12, CNOT2, CNOT3, CNOT4, CNOT6, CNOT6L, CNOT7, CNOT8, CNOT9, CNP, CNPPD1, CNPY1, CNPY2, CNPY3, CNPY4,
CNR1, CNR2, CNRIP1, CNST, CNTD1, CNTFR, CNTLN, CNTN4, CNTNAP1, CNTNAP2, CNTRL, CNTROB, COA1, COA3, COA4, COA5, COA6, COA7, COA8, COASY, COBLL1, COCH, COG1, COG2, COG3,
COG4, COG5, COG6, COG7, COG8, COIL, COL11A2, COL12A1, COL13A1, COL16A1, COL17A1, COL18A1, COL19A1, COL1A1, COL1A2, COL20A1, COL23A1, COL25A1, COL27A1, COL4A3, COL5A1, COL6A1, COL6A2, COL7A1, COL9A2,
COL9A3, COLEC11, COLGALT1, COMMD1, COMMD10, COMMD2, COMMD3, COMMD3-BMI1, COMMD4, COMMD5, COMMD6, COMMD7, COMMD8, COMMD9, COMT, COMTD1, COP1, COPA, COPE, COPG1, COPG2, COPRS, COPS2, COPS3, COPS4,
COPS5, COPS6, COPS7A, COPS7B, COPS8, COPS9, COPZ1, COQ10A, COQ10B, COQ2, COQ3, COQ4, COQ5, COQ6, COQ7, COQ8A, COQ8B, COQ9, CORO1A, CORO1B, CORO1C, CORO2A, CORO2B, CORO6, CORO7,
CORO7-PAM16, COTL1, COX10, COX11, COX14, COX15, COX16, COX17, COX18, COX19, COX20, COX4I1, COX4I2, COX5A, COX5B, COX6B1, COX6C, COX7A2, COX7A2L, COX7C, COX8A, COXFA4, COXFA4L2, COXFA4L3, CP,
CPA4, CPAMD8, CPAP, CPD, CPE, CPEB1, CPEB2, CPEB3, CPEB4, CPED1, CPLANE1, CPLANE2, CPLX1, CPLX3, CPN2, CPNE1, CPNE2, CPNE5, CPNE6, CPNE7, CPNE8, CPO, CPOX, CPPED1, CPQ,
CPS1, CPSF1, CPSF2, CPSF3, CPSF4, CPSF4L, CPSF6, CPSF7, CPT1A, CPT1B, CPT1C, CPT2, CPTP, CPXCR1, CPZ, CR2, CRABP2, CRACD, CRACDL, CRACR2B, CRADD, CRAMP1, CRAT, CRB1, CRB2,
CRB3, CRBN, CRCP, CREB1, CREB3, CREB3L1, CREB3L2, CREB3L3, CREB3L4, CREB5, CREBBP, CREBL2, CREBRF, CREBZF, CREG1, CRELD1, CRELD2, CREM, CRHR1, CRIM1, CRIP1, CRIP2, CRIP3, CRIPAK, CRIPT,
CRISPLD2, CRK, CRKL, CRLF1, CRLF2, CRLF3, CRLS1, CROCC, CROCC2, CROT, CRPPA, CRTAP, CRTC1, CRTC2, CRTC3, CRX, CRY1, CRY2, CRYAB, CRYBA2, CRYBG1, CRYBG3, CRYGS, CRYL1, CRYM,
CRYZ, CRYZL1, CS, CSAD, CSAG1, CSDC2, CSDE1, CSE1L, CSF1, CSF2RA, CSF2RB, CSF3, CSGALNACT1, CSGALNACT2, CSK, CSKMT, CSMD1, CSMD2, CSMD3, CSNK1A1, CSNK1D, CSNK1E, CSNK1G1, CSNK1G2, CSNK1G3,
CSNK2A1, CSNK2A2, CSNK2A3, CSNK2B, CSPG5, CSPP1, CSRNP1, CSRNP2, CSRP1, CSRP2, CST5, CST9, CSTB, CSTF1, CSTF2, CSTF2T, CSTF3, CSTPP1, CT55, CT62, CT83, CTBP1, CTBP2, CTBS, CTC1,
CTCF, CTCFL, CTDNEP1, CTDP1, CTDSP1, CTDSP2, CTDSPL, CTDSPL2, CTF1, CTH, CTHRC1, CTIF, CTNNA1, CTNNA2, CTNNAL1, CTNNB1, CTNNBIP1, CTNNBL1, CTNS, CTPS1, CTPS2, CTR9, CTRB1, CTSA, CTSB,
CTSC, CTSD, CTSF, CTSH, CTSO, CTSS, CTSV, CTSZ, CTTN, CTTNBP2, CTTNBP2NL, CTU1, CTU2, CTXN1, CUEDC1, CUEDC2, CUL1, CUL2, CUL3, CUL4A, CUL4B, CUL5, CUL7, CUL9, CUTA,
CUTC, CUX1, CWC15, CWC22, CWC25, CWC27, CWF19L1, CWF19L2, CX3CL1, CXADR, CXCL12, CXCL16, CXCL17, CXCL2, CXCR3, CXCR4, CXCR5, CXCR6, CXorf38, CXorf58, CXXC4, CYB561, CYB561A3, CYB561D1, CYB561D2,
CYB5A, CYB5B, CYB5D1, CYB5D2, CYB5R2, CYB5R3, CYB5R4, CYB5R5, CYBA, CYBC1, CYBRD1, CYC1, CYCS, CYFIP1, CYLD, CYP11A1, CYP1A1, CYP1B1, CYP20A1, CYP26A1, CYP26B1, CYP2E1, CYP2F1, CYP2R1, CYP2U1,
CYP2W1, CYP39A1, CYP3A5, CYP46A1, CYP4B1, CYP4F22, CYP4F3, CYP4V2, CYP51A1, CYP7B1, CYREN, CYRIB, CYS1, CYSRT1, CYSTM1, CYTH1, CYTH2, CYTH3, CYTH4, CYTIP, CZIB, D2HGDH, DAAM1, DAB1, DAB2,
DAB2IP, DACT1, DACT3, DAD1, DAG1, DAGLA, DAGLB, DALRD3, DAND5, DAO, DAP, DAP3, DAPK1, DAPK2, DAPK3, DAPP1, DARS2, DAXX, DAZAP1, DAZAP2, DAZL, DBF4, DBF4B, DBI, DBN1,
DBNDD1, DBNDD2, DBNL, DBP, DBT, DCAF1, DCAF11, DCAF13, DCAF15, DCAF16, DCAF17, DCAF4, DCAF5, DCAF6, DCAF7, DCAF8, DCAKD, DCBLD1, DCBLD2, DCDC2, DCHS2, DCK, DCLRE1A, DCLRE1B, DCLRE1C,
DCP1A, DCP1B, DCP2, DCPH1, DCPS, DCSTAMP, DCTD, DCTN1, DCTN2, DCTN4, DCTN5, DCTN6, DCTPP1, DCUN1D1, DCUN1D2, DCUN1D3, DCUN1D4, DCUN1D5, DCXR, DDA1, DDB1, DDB2, DDC, DDHD1, DDHD2,
DDI2, DDIAS, DDIT3, DDIT4, DDN, DDOST, DDR1, DDR2, DDRGK1, DDX1, DDX10, DDX11, DDX18, DDX19A, DDX19B, DDX20, DDX21, DDX24, DDX25, DDX27, DDX28, DDX31, DDX39A, DDX39B, DDX3X,
DDX4, DDX41, DDX42, DDX46, DDX47, DDX49, DDX5, DDX50, DDX51, DDX52, DDX54, DDX55, DDX56, DDX59, DDX6, DDX60, DDX60L, DEAF1, DECR1, DECR2, DEDD, DEDD2, DEF6, DEF8, DEGS1,
DEGS2, DEK, DELE1, DEMA1, DENND10, DENND11, DENND1A, DENND1B, DENND1C, DENND2A, DENND2B, DENND2C, DENND2D, DENND3, DENND4A, DENND4B, DENND4C, DENND5A, DENND5B, DENND6A, DENND6B, DENR, DEPDC1, DEPDC1B, DEPDC5,
DEPDC7, DEPP1, DEPTOR, DERA, DERL1, DERL3, DERPC, DES, DESI1, DESI2, DET1, DEUP1, DEXI, DFFA, DFFB, DGAT1, DGAT2, DGAT2L6, DGCR2, DGCR6L, DGCR8, DGKA, DGKD, DGKE, DGKG,
DGKH, DGKI, DGKQ, DGKZ, DGLUCY, DGUOK, DHCR24, DHCR7, DHDDS, DHDH, DHFR, DHFR2, DHODH, DHPS, DHRS1, DHRS11, DHRS12, DHRS13, DHRS3, DHRS4L2, DHRS7, DHRSX, DHTKD1, DHX15, DHX16,
DHX29, DHX30, DHX32, DHX33, DHX34, DHX35, DHX36, DHX38, DHX40, DHX57, DHX58, DHX8, DHX9, DIABLO, DIAPH1, DIAPH2, DIAPH3, DICER1, DIDO1, DIMT1, DIO1, DIP2A, DIP2B, DIP2C, DIP2C-AS1,
DIPK1A, DIPK1B, DIPK2A, DIRAS1, DIS3, DIS3L, DIS3L2, DISC1, DISP2, DISP3, DIXDC1, DKC1, DKK1, DKK2, DKKL1, DLAT, DLC1, DLD, DLEU1, DLG1, DLG2, DLG3, DLG4, DLG5, DLGAP1,
DLGAP2, DLGAP4, DLGAP5, DLK2, DLL1, DLL3, DLL4, DLST, DLX1, DLX2, DLX3, DLX4, DLX6, DMAC2, DMAC2L, DMAP1, DMGDH, DMKN, DMRT2, DMRTB1, DMRTC2, DMTF1, DMTN, DMXL1, DMXL2,
DNA2, DNAAF1, DNAAF10, DNAAF11, DNAAF19, DNAAF2, DNAAF3, DNAAF4, DNAAF5, DNAAF6, DNAAF8, DNAAF9, DNAH10, DNAH11, DNAH14, DNAH17, DNAH2, DNAH3, DNAH5, DNAH6, DNAI1, DNAI2, DNAI3, DNAI4, DNAI7,
DNAJA1, DNAJA2, DNAJA3, DNAJB1, DNAJB11, DNAJB12, DNAJB13, DNAJB14, DNAJB2, DNAJB4, DNAJB5, DNAJB6, DNAJB9, DNAJC1, DNAJC10, DNAJC11, DNAJC12, DNAJC13, DNAJC14, DNAJC16, DNAJC17, DNAJC19, DNAJC2, DNAJC21, DNAJC24,
DNAJC25, DNAJC25-GNG10, DNAJC27, DNAJC28, DNAJC3, DNAJC30, DNAJC5, DNAJC6, DNAJC7, DNAJC8, DNAL1, DNAL4, DNASE1, DNASE1L1, DNASE1L2, DNASE1L3, DNASE2, DNER, DNHD1, DNLZ, DNM1, DNM1L, DNM2, DNMBP, DNMT1,
DNMT3A, DNMT3B, DNPEP, DNPH1, DNTTIP1, DNTTIP2, DOC2A, DOC2B, DOCK10, DOCK11, DOCK2, DOCK3, DOCK4, DOCK5, DOCK6, DOCK7, DOCK8, DOCK9, DOHH, DOK1, DOK3, DOK4, DOK6, DOK7, DOLK,
DOLPP1, DONSON, DOP1A, DOP1B, DORIP1, DOT1L, DPCD, DPEP1, DPEP2NB, DPEP3, DPF1, DPF2, DPF3, DPH1, DPH2, DPH3, DPH5, DPH6, DPH7, DPM1, DPM2, DPM3, DPP3, DPP4, DPP6,
DPP7, DPP8, DPP9, DPY19L1, DPY19L2, DPY19L3, DPY19L4, DPY30, DPYD, DPYSL2, DPYSL3, DPYSL4, DPYSL5, DR1, DRAM1, DRAM2, DRAP1, DRAXIN, DRC10, DRC11L, DRC12, DRC3, DRC4, DRC7, DRC8,
DRC9, DRD2, DRD4, DRG1, DRG2, DROSHA, DRP2, DSC2, DSCAM, DSCAML1, DSCC1, DSCR4, DSCR8, DSE, DSG2, DSN1, DSP, DST, DSTN, DSTYK, DTD1, DTD2, DTHD1, DTL, DTNA,
DTNB, DTNBP1, DTWD1, DTWD2, DTX1, DTX3, DTX3L, DTX4, DTYMK, DUS1L, DUS2, DUS3L, DUS4L, DUSP1, DUSP10, DUSP11, DUSP12, DUSP13B, DUSP14, DUSP15, DUSP16, DUSP18, DUSP2, DUSP21, DUSP22,
DUSP23, DUSP28, DUSP3, DUSP4, DUSP5, DUSP6, DUSP7, DUSP8, DUSP9, DUT, DUXB, DVL1, DVL2, DVL3, DXO, DYM, DYNC1H1, DYNC1I2, DYNC1LI1, DYNC1LI2, DYNC2H1, DYNC2I1, DYNC2I2, DYNC2LI1, DYNLL1,
DYNLRB1, DYNLRB2, DYNLT1, DYNLT2, DYNLT2B, DYNLT4, DYRK1A, DYRK1B, DYRK2, DYRK3, DYRK4, DZANK1, DZIP1L, DZIP3, E2F1, E2F2, E2F3, E2F4, E2F5, E2F6, E2F7, E4F1, EAF2, EAPP, EARS2,
EBAG9, EBF1, EBF4, EBI3, EBNA1BP2, EBP, EBPL, ECE1, ECE2, ECH1, ECHDC1, ECHDC2, ECHDC3, ECI1, ECI2, ECPAS, ECSIT, ECT2, EDAR, EDC3, EDC4, EDEM1, EDEM2, EDEM3, EDF1
